Organism: Homo sapiens
Source: Enrichr library Rummagene transcription factors
Set type: gene sets mined from supplementary tables of open-access papers
Resource: https://rummagene.com/

Genes (49):
ACVR1B, BAK1, CBL, CD14, CD36, CD38, CD44, CD9, CSF1, CSF2RA, CXCL10, CXCL9, FAS, GRB2, HAX1, HMOX1, IFNAR1, IFNGR1, IFNGR2, IL10RB, IL13RA1, IL15RA, IL17RA, IL17RB, IL6ST,
IRF1, ITGA4, JUN, LTBR, MYD88, PIK3R5, PIM1, PLA2G2A, PTPN1, PTPN11, PTPN2, SOCS1, SOCS3, STAM2, STAT1, STAT2, STAT3, TLR2, TNF, TNFRSF12A, TNFRSF1A, TNFRSF1B, TNFRSF21, TYK2

Set: PMC6042247-NIHMS966841-supplement-Sup Table 2.xlsx-HALLMARK IL6 JAK STAT3 SIGNALIN-PROBE STAT3
Study: PMC6042247
